Organism: Homo sapiens
Source: miEAA, miRWalk GO mature

microRNAs (8):
hsa-miR-532-3p, hsa-miR-340-5p, hsa-miR-324-5p, hsa-miR-93-5p, hsa-miR-130b-3p, hsa-miR-33a-5p, hsa-miR-335-5p, hsa-miR-183-5p

microRNA set: GO0018298 protein chromophore linkage
